Organism: Homo sapiens
Source: Rat Genome Database disease ontology annotations
Evidence codes: IAGP association of genotype and phenotype; ISO sequence orthology

Genes annotated directly (3):
- TLR2 (toll like receptor 2): ISO PMID:25046957
- TLR4 (toll like receptor 4): ISO PMID:25046957
- ZNF365 (zinc finger protein 365): IAGP from ClinVar PMID:28492532 | susceptibility, IAGP from OMIM

Disease: uric acid nephrolithiasis
A nephrolithiasis that is characterized by stones composed predominantly uric acid.
Identifier: DOID:580
Synonyms: acute urate nephropathy; urate nephropathy; uric acid nephropathy; uric acid urolithiasis
Parent terms: is a nephrolithiasis
